# PMC7756074-Table 1.xlsx-SARSCoV2VsMockNHBE UP-Table S1 List Of Upregulated Expressed Genes Is SARS-CoV-2 Infected NHBE Cells Compared To Control

Organism: Homo sapiens
Source: Enrichr library Rummagene signatures
Set type: gene sets mined from supplementary tables of open-access papers
Resource: https://rummagene.com/

Labelled up (93):
ADAM8, BCL2A1, BIRC3, BST2, C1QTNF1, C3, CCL20, CFB, CSF2, CSF3, CXCL1, CXCL2, CXCL3, CXCL5, CXCL6, CYP27B1, EDN1, EPSTI1, FAM167A, GBP5, HBEGF, HELZ2, HEPHL1, ICAM1, IFI27,
IFI27L1, IFI27L2, IFI44L, IFITM1, IFITM3, IL1A, IL1B, IL36G, IL6, INHBA, IRAK2, IRF7, IRF9, ITGB3, IVL, KRT24, KRT4, KRT6A, KRT6B, KRT6C, LIF, LTB, MAFF, MAP3K8, MMP13,
MMP9, MRGPRX2, MRGPRX3, MX1, MX2, OAS1, OAS2, OAS3, P2RY6, PDGFB, PDZK1IP1, PGLYRP4, PLAT, PSMB9, RHCG, RND1, S100A8, S100A9, SAA1, SAA2, SERPINA3, SLC6A14, SOCS3, SOD2, SPRR2A,
SPRR2B, SPRR2D, SPRR2E, SPRR2F, SPRR2G, STAT5A, TCIM, TLR2, TNF, TNFAIP2, TNFAIP3, TNFSF14, TNIP1, TRIML2, TYMP, VNN1, XAF1, ZC3H12A

Study: PMC7756074
